Disease: amyotrophic lateral sclerosis type 11
Species: Mus musculus
Database: Alliance of Genome Resources disease annotations
Description: An amyotrophic lateral sclerosis that has material basis in mutation in the FIG4 gene on chromosome 6.
Identifier: DOID:0060202
Synonyms: ALS11; amyotrophic lateral sclerosis 11
Parent terms: is a amyotrophic lateral sclerosis
Evidence codes: IEA electronic annotation

Associated genes (1):
- Fig4 (FIG4 phosphoinositide 5-phosphatase): implicated via orthology, IEA based on FIG4 (Dme), FIG4 (Hsa), FIG4 (Sce)
